Gene list: DUSP4
Species: Homo sapiens
Database: Harmonizome dataset KEA Substrates of Kinases
Description: dual specificity phosphatase 4. The protein encoded by this gene is a member of the dual specificity protein phosphatase subfamily. These phosphatases inactivate their target kinases by dephosphorylating both the phosphoserine/threonine and phosphotyrosine residues. They negatively regulate members of the mitogen-activated protein (MAP) kinase superfamily (MAPK/ERK, SAPK/JNK, p38), which are associated with cellular proliferation and differentiation. Different members of the family of dual specificity phosphatases show distinct substrate specificities for various MAP kinases, different tissue distribution and subcellular localization, and different modes of inducibility of their expression by extracellular stimuli. This gene product inactivates ERK1, ERK2 and JNK, is expressed in a variety of tissues, and is localized in the nucleus. Two alternatively spliced transcript variants, encoding distinct isoforms, have been observed for this gene. In addition, multiple polyadenylation sites have been reported. [provided by RefSeq, Jul 2008] (NCBI Entrez Gene Database, 1846)
Link: http://www.ncbi.nlm.nih.gov/gene/1846
Set type: kinase
Association: substrate-kinase associations from low-throughput or high-throughput phosphoproteomics data
Measurement: association by data aggregation

Genes (2):
- MAPK1 (mitogen-activated protein kinase 1)
- MAPK3 (mitogen-activated protein kinase 3)
